# dystonia

Organism: Xenopus laevis
Source: Alliance of Genome Resources disease annotations
Evidence codes: IEA electronic annotation

A movement disease that is characterized by involuntary muscle contractions causing repetitive or twisting movements.

Associated genes (16):
- actb.L (actin, beta L homeolog): implicated via orthology, IEA based on ACTB (Hsa)
- actb.S (actin, beta S homeolog): implicated via orthology, IEA based on ACTB (Hsa)
- atp5f1b.L (ATP synthase F1 subunit beta L homeolog): implicated via orthology, IEA based on ATP5F1B (Hsa)
- atp5f1b.S (ATP synthase F1 subunit beta S homeolog): implicated via orthology, IEA based on ATP5F1B (Hsa)
- bche.L (butyrylcholinesterase L homeolog): marker via orthology, IEA based on BCHE (Hsa)
- bche.S (butyrylcholinesterase S homeolog): marker via orthology, IEA based on BCHE (Hsa)
- bchel.L (butyrylcholinesterase like L homeolog): marker via orthology, IEA based on BCHE (Hsa)
- bchel.S: marker via orthology, IEA based on BCHE (Hsa)
- gch1.L (GTP cyclohydrolase 1 L homeolog): implicated via orthology, IEA based on GCH1 (Hsa)
- gch1.S (GTP cyclohydrolase 1 S homeolog): implicated via orthology, IEA based on GCH1 (Hsa)
- scp2.L (sterol carrier protein 2 L homeolog): implicated via orthology, IEA based on SCP2 (Hsa)
- scp2.S (sterol carrier protein 2 S homeolog): implicated via orthology, IEA based on SCP2 (Hsa)
- spr.L (sepiapterin reductase L homeolog): implicated via orthology, IEA based on SPR (Hsa)
- timm8a.L (translocase of inner mitochondrial membrane 8A L homeolog): implicated via orthology, IEA based on TIMM8A (Hsa)
- ube3c.L (ubiquitin protein ligase E3C L homeolog): implicated via orthology, IEA based on UBE3C (Hsa)
- ube3c.S (ubiquitin protein ligase E3C S homeolog): implicated via orthology, IEA based on UBE3C (Hsa)

Further genes annotated to more specific terms (67):
vps16.S, fbxo7.L, kmt2b.L, tubb4a.L, mecr.S, slc2a1.S, th.S, atp1a3.L, slc30a10.L, mecr.L, atp5mc3.L, fitm2.S, slc30a10.S, kctd17.S, vps11.S, thap1.L, atp1a3.S, aopep.L, col6a3.L, tor1a.S, kcnma1.L, fbxo7.S, sgce.S, aopepp.S, hpca.L,
tspoap1.S, prrt2.L, tspoap1.L, gnal.L, shq1.L, drd5.S, tubb4a.S, drd5.L, nup54.S, gnal.S, ano3.S, slc6a3.S, ano3.L, slc39a14.L, tbc1d24.2.S, hpca.S, slc18a2.L, prkra.L, pnkd.S, pnkd.L, slc2a1.L, fitm2.L, sgce.L, pla2g6.S, pla2g6.L,
kmt2b.S, vps11.L, tor1a.L, atp5mc3.S, tbc1d24.2.L, thap1.S, prrt2.S, taf1.L, kcnn2.L, col6a3.S, slc18a2.S, kcnn2.S, tbc1d24.L, slc39a14.S, th.L, nup54.L, eif2ak2.L

Identifier: DOID:543
Synonyms: adult-onset dystonia; adult onset dystonias; adult onset idiopathic focal dystonias; adult onset idiopathic torsion dystonias; autosomal dominant familial dystonia; Autosomal Recessive Familial Dystonia
Parent terms: is a movement disease; is a Dyskinesias
Child terms with annotated genes: deafness-dystonia-optic neuronopathy syndrome (1); generalized dystonia (8); focal dystonia (7); multifocal dystonia (3); segmental dystonia (2); autosomal recessive Segawa syndrome (2); Parkinson's disease 14 (2); dystonia 28, childhood-onset (2); dystonia 30 (1); dystonia 31 (2); dystonia 32 (2); dystonia 33 (1); dystonia 35, childhood-onset (1); dystonia 37, early-onset with striatal lesions (2); dystonia 22, juvenile-onset (2); dystonia 22, adult-onset (2); paroxysmal nonkinesigenic dyskinesia 3 (1); early-onset dystonia and/or spastic paraplegia (2); dopamine transporter deficiency syndrome (3); hypermanganesemia with dystonia (4); Siddiqi syndrome (2); childhood-onset dystonia with optic atrophy and basal ganglia abnormalities (2); myoclonic dystonia (5); DOPA-responsive dystonia (2); dystonia 9 (2); glucose transporter type 1 deficiency syndrome 2 (2); paroxysmal nonkinesigenic dyskinesia 1 (2); dystonia 12 (4); sepiapterin reductase deficiency (1); Rolandic epilepsy-paroxysmal exercise-induced dystonia-writer's cramp syndrome (3); Episodic Kinesigenic Dyskinesia (2)
